Organism: Homo sapiens
Source: Harmonizome dataset Pathway Commons Protein-Protein Interactions
Set type: interacting protein
Association: protein-protein associations from low-throughput or high-throughput protein-protein interaction data
Measurement: association by data aggregation

Genes (34):
- G6PD (glucose-6-phosphate dehydrogenase)
- MAX (MYC associated transcriptional regulator X)
- MAT2A (methionine adenosyltransferase 2A)
- XPO5 (exportin 5)
- CNN2 (calponin 2)
- DFFA (DNA fragmentation factor subunit alpha)
- SNX1 (sorting nexin 1)
- PPP1CA (protein phosphatase 1 catalytic subunit alpha)
- CAPNS1 (calpain small subunit 1)
- TNS3 (tensin 3)
- SUMO2 (small ubiquitin like modifier 2)
- UGDH (UDP-glucose 6-dehydrogenase)
- GLA (galactosidase alpha)
- FERMT2 (FERM domain containing kindlin 2)
- EIF4H (eukaryotic translation initiation factor 4H)
- PFAS (phosphoribosylformylglycinamidine synthase)
- TUBA1A (tubulin alpha 1a)
- FBXO25 (F-box protein 25)
- PDIA6 (protein disulfide isomerase family A member 6)
- STK24 (serine/threonine kinase 24)
- ELAVL1 (ELAV like RNA binding protein 1)
- BAG3 (BAG cochaperone 3)
- YWHAQ (tyrosine 3-monooxygenase/tryptophan 5-monooxygenase activation protein theta)
- TAF1 (TATA-box binding protein associated factor 1)
- UBC (ubiquitin C)
- P3H1 (prolyl 3-hydroxylase 1)
- NASP (nuclear autoantigenic sperm protein)
- APP (amyloid beta precursor protein)
- MYC (MYC proto-oncogene, bHLH transcription factor)
- EIF5 (eukaryotic translation initiation factor 5)
- TUBB (tubulin beta class I)
- ATG7 (autophagy related 7)
- PPP3CA (protein phosphatase 3 catalytic subunit alpha)
- GAPDH (glyceraldehyde-3-phosphate dehydrogenase)

Set: MAT2B
methionine adenosyltransferase II, beta. The protein encoded by this gene belongs to the methionine adenosyltransferase (MAT) family. MAT catalyzes the biosynthesis of S-adenosylmethionine from methionine and ATP. This protein is the regulatory beta subunit of MAT. Alternative splicing results in multiple transcript variants encoding different isoforms. [provided by RefSeq, Nov 2012] (NCBI Entrez Gene Database, 27430)
Link: http://www.ncbi.nlm.nih.gov/gene/27430
